GO term: extrinsic component of plasma membrane
Species: Gallus gallus
Database: Gene Ontology annotations
Description: The component of a plasma membrane consisting of gene products and protein complexes that are loosely bound to one of its surfaces, but not integrated into the hydrophobic region.
Identifier: GO:0019897
Synonyms: extrinsic to plasma membrane; peripheral plasma membrane protein
Parent terms: is a extrinsic component of membrane; part of plasma membrane
Child terms with annotated genes: catenin complex (29); extrinsic component of cytoplasmic side of plasma membrane (34); extrinsic component of synaptic membrane (7)
Aspect: cellular component
Evidence codes: IEA electronic annotation

Genes annotated directly (2):
- JAK2 (Janus kinase 2): is active in, IEA
- MYD88 (MYD88 innate immune signal transduction adaptor): is active in, IEA

Further genes annotated to more specific terms (68):
- A0A8V0Z5U7
- APC (APC, WNT signaling pathway regulator)
- APC2 (APC2, WNT signaling pathway regulator)
- C1QA (complement C1q A chain)
- CDH1 (cadherin 1)
- CDH10 (cadherin 10)
- CDH11 (cadherin 11)
- CDH12 (cadherin 12)
- CDH13 (cadherin 13)
- CDH15 (cadherin 15)
- CDH17 (cadherin 17)
- CDH19 (cadherin 19)
- CDH2 (cadherin 2)
- CDH20 (cadherin 20, type 2)
- CDH22 (cadherin 22)
- CDH3 (cadherin 3)
- CDH4 (cadherin 4)
- CDH5 (cadherin 5)
- CDH6 (cadherin 6)
- CDH7 (cadherin 7)
- CDH8 (cadherin 8)
- CDH9 (cadherin 9)
- CDHR1 (cadherin related family member 1)
- CDHR5 (cadherin related family member 5)
- CTNNA1 (catenin alpha 1)
- CTNNA2 (catenin alpha 2)
- CTNNB1 (catenin beta 1)
- CTNND1 (catenin delta 1)
- DNAJC6 (DnaJ heat shock protein family (Hsp40) member C6)
- FGF22 (fibroblast growth factor 22)
- GNA11 (G protein subunit alpha 11)
- GNA12 (G protein subunit alpha 12)
- GNA13 (G protein subunit alpha 13)
- GNA14 (G protein subunit alpha 14)
- GNAI1 (G protein subunit alpha i1)
- GNAI2 (G protein subunit alpha i2)
- GNAI3 (G protein subunit alpha i3)
- GNAL (G protein subunit alpha L)
- GNAO1 (G protein subunit alpha o1)
- GNAQ (G protein subunit alpha q)
- GNAS (GNAS complex locus)
- GNAT1 (G protein subunit alpha transducin 1)
- GNAT2 (G protein subunit alpha transducin 2)
- GNAT3 (G protein subunit alpha transducin 3)
- GNAZ (G protein subunit alpha z)
- GNB1 (G protein subunit beta 1)
- GNB3 (G protein subunit beta 3)
- GNB4 (G protein subunit beta 4)
- GNB5 (G protein subunit beta 5)
- GNG10 (G protein subunit gamma 10)
- GNG11 (G protein subunit gamma 11)
- GNG12 (G protein subunit gamma 12)
- GNG13 (G protein subunit gamma 13)
- GNG2 (G protein subunit gamma 2)
- GNG4 (G protein subunit gamma 4)
- GNG5 (G protein subunit gamma 5)
- GNG7 (G protein subunit gamma 7)
- GNGT2 (G protein subunit gamma transducin 2)
- JAK1 (Janus kinase 1)
- JAK3 (Janus kinase 3)
- JUP (junction plakoglobin)
- LOC414835 (cHz-cadherin)
- PICALM (phosphatidylinositol binding clathrin assembly protein)
- PICALML (phosphatidylinositol binding clathrin assembly protein like)
- SNAP91 (synaptosome associated protein 91)
- TGM3 (transglutaminase 3)
- TIRAP (TIR domain containing adaptor protein)
- VWC2 (von Willebrand factor C domain containing 2)
